# regulation of basement membrane organization (GO:0110011)

Organism: Homo sapiens
Source: miEAA, GO Annotations indirect mature

microRNAs (103):
- hsa-miR-373-5p
- hsa-miR-6847-5p
- hsa-miR-15b-5p
- hsa-miR-500a-3p
- hsa-miR-193a-3p
- hsa-miR-106b-5p
- hsa-miR-892b
- hsa-miR-17-5p
- hsa-miR-193b-3p
- hsa-miR-98-5p
- hsa-miR-6803-5p
- hsa-miR-93-5p
- hsa-miR-4452
- hsa-miR-1296-3p
- hsa-miR-4768-3p
- hsa-miR-372-5p
- hsa-miR-580-3p
- hsa-miR-4433a-3p
- hsa-miR-423-5p
- hsa-miR-6760-5p
- hsa-miR-4481
- hsa-miR-4472
- hsa-miR-16-5p
- hsa-miR-524-5p
- hsa-miR-29b-3p
- hsa-miR-3151-5p
- hsa-miR-5011-5p
- hsa-miR-4516
- hsa-miR-5089-3p
- hsa-miR-371a-5p
- hsa-miR-520d-5p
- hsa-miR-192-5p
- hsa-miR-92a-2-5p
- hsa-miR-153-3p
- hsa-miR-142-3p
- hsa-miR-124-3p
- hsa-miR-448
- hsa-miR-8054
- hsa-miR-195-5p
- hsa-miR-4511
- hsa-miR-6856-5p
- hsa-miR-190a-3p
- hsa-miR-6842-5p
- hsa-miR-548an
- hsa-miR-4529-5p
- hsa-miR-486-3p
- hsa-miR-20a-5p
- hsa-miR-6752-5p
- hsa-miR-6751-5p
- hsa-miR-5703
- hsa-miR-205-5p
- hsa-miR-4745-5p
- hsa-miR-760
- hsa-miR-3187-3p
- hsa-miR-4447
- hsa-miR-548k
- hsa-miR-484
- hsa-miR-424-5p
- hsa-miR-15a-5p
- hsa-miR-186-5p
- hsa-miR-3190-5p
- hsa-miR-6835-5p
- hsa-miR-20b-5p
- hsa-miR-2467-3p
- hsa-miR-4791
- hsa-miR-4676-3p
- hsa-miR-6884-3p
- hsa-miR-335-5p
- hsa-miR-4484
- hsa-miR-892c-3p
- hsa-miR-216a-5p
- hsa-miR-452-5p
- hsa-miR-4434
- hsa-miR-92a-3p
- hsa-miR-6838-5p
- hsa-miR-4766-5p
- hsa-miR-3973
- hsa-miR-519d-3p
- hsa-miR-371b-5p
- hsa-miR-125a-5p
- hsa-miR-495-5p
- hsa-miR-3133
- hsa-miR-29a-3p
- hsa-miR-497-5p
- hsa-miR-922
- hsa-miR-29c-3p
- hsa-miR-140-5p
- hsa-miR-6768-3p
- hsa-miR-548av-5p
- hsa-miR-215-5p
- hsa-miR-10b-5p
- hsa-miR-4433b-3p
- hsa-miR-10a-5p
- hsa-miR-7110-5p
- hsa-miR-183-3p
- hsa-miR-6770-5p
- hsa-miR-196b-5p
- hsa-miR-4255
- hsa-miR-539-5p
- hsa-miR-4520-3p
- hsa-miR-616-5p
- hsa-miR-3201
- hsa-miR-6758-5p
